UBALD2 (Homo sapiens): relations recorded in curated interaction databases

UBALD2 interacts with A2ML1 (BioGRID) [PMID 33961781]; ALOXE3 (BioGRID) [PMID 33961781]; DDX39A (BioGRID) [PMID 32393512]; GFAP (BioGRID) [PMID 33961781]; HAL (BioGRID) [PMID 33961781]; RIGI (BioGRID) [PMID 32513696]; ZNF217 (BioGRID) [PMID 33961781]; ZNF430 (BioGRID) [PMID 33961781].